Relations of Homo sapiens ABHD8 in MSigDB transcription factor motif sets, through Pathway Commons

ABHD8 has its expression controlled by ATF2; ESRRA; GATA2; HLF; MAZ; NFIL3; RELA; RUNX1; SPZ1; ZIC1.